Organism: Homo sapiens
Source: Signalink, ConsensusPathDB

Genes (20):
GRK6, HHAT, SAP18, RBX1, STK36, BTRC, RAB23, DYRK1A, GPC3, CDO1, CUL3, EXTL1, MTSS1, HHIP, LRP2, CUL1, GAS1, SPOP, BOC, ARRB1

Pathway: HH-Ncore
